Organism: Caenorhabditis elegans
Source: Alliance of Genome Resources disease annotations
Evidence codes: IEA electronic annotation

Associated genes (1):
- fum-1 (putative fumarate hydratase, mitochondrial): implicated via orthology, IEA based on FH (Hsa), FUM1 (Sce)

Disease: leiomyomatosis
A leiomyoma that is multiple and diffuse.
Identifier: DOID:5138
Synonyms: leiomyomatoses
Parent terms: is a leiomyoma
